GO term: eisosome filament
Species: Candidozyma auris
Database: Gene Ontology annotations
Description: A filamentous cortical structure formed, in S. pombe, by the eisosome component Pil1.
Identifier: GO:0036286
Synonyms: linear eisosome
Parent terms: is a protein-containing complex; part of cortical cytoskeleton; part of eisosome
Aspect: cellular component
Evidence codes: IEA electronic annotation

Genes annotated directly (1):
- B9J08_000071: part of, IEA
